Organism: Mus musculus (genes given as human orthologs)
Source: Harmonizome dataset Allen Brain Atlas Adult Mouse Brain Tissue Gene Expression Profiles
Set type: tissue
Association: gene-tissue associations by differential expression of gene across tissues
Measurement: gene expression by in situ hybridization

High expression (903):
MS4A5, SSBP1, GLS2, FMO3, NSD1, POM121L2, FUT9, MPC1, EPHB2, C1R, GGA3, ZDHHC1, IL13RA2, RUVBL2, SALL4, ZNF367, SLC10A3, SS18L2, UBR1, FBXO5, CRYGN, SIX6, ZNF354B, STK31, CAPRIN1,
RADX, RMP64, TXNDC16, FGF16, SENP5, SMAD6, TBC1D2B, GMPR, SHISAL2B, OSBPL7, APOL2, PEX16, ELMOD2, STAM, DDX52, SPATA21, NAALADL1, KCNJ1, EDEM3, LYSMD1, TTK, SIGLEC8, SFTPC, QTRT2, TMEM87A,
RRAGB, TIMM10, FANCI, MOB2, OR13G1, LDAH, CHPF, DMGDH, TMEM102, TRIM72, DDX10, OR10W1, ALKBH6, DACH2, MRPL52, TRMU, WARS1, PRIMPOL, ARL14EPL, GMNN, RASSF5, PDE12, LRRC26, ZDHHC3, BCHE,
ZCCHC2, BABAM1, RASSF4, UFSP2, ARHGAP15, SELENOO, TRMT10C, PTRHD1, CCDC126, EIF1AX, MRPL54, ERAL1, BTBD2, MRPL34, USP8, TM2D1, DCUN1D4, MRE11, GPR107, GPATCH11, BRI3, UBE2R2, PIGO, DRC2, TNFAIP3,
LENG1, ADAMTS3, PARP2, BLOC1S5, TIMM9, ARHGAP9, POLRMT, LRBA, EEF1AKMT2, PLPP5, NAA50, PALS1, RWDD1, NSD2, RINL, B9D1, SEC23IP, ENO3, ZFAND2A, FES, MRPL20, KATNIP, NOD1, GORAB, NIPAL1,
KLHL6, TMEM126B, ADPRH, SMIM19, CYP2U1, XK, MRPL47, HTRA2, MEP1B, SEC31A, WTAP, NDUFAB1, MVB12B, KBTBD3, AGAP1, ASAH2, GTPBP3, LRRC61, CSTF1, KLK14, KDM6B, RPP30, SHROOM4, RNF113A, TXNRD1,
MAP3K13, PPA1, LIPF, TMEM80, PCYOX1L, CHMP3, CDX4, ZNF444, NIPA1, KNOP1, COG6, RNF223, JAKMIP2, PSMD6, SCGB3A1, GTF2H4, PARD6A, WWOX, CDK8, MARK1, TRADD, VWA8, MRPL3, MRPL22, WDR7,
COPRS, QTGAL, GLIS2, CAND1, NDUFB2, MPLKIP, EXOC3L1, ITPR2, ARL14EP, RGP1, MSANTD3, NIF3L1, HAS3, HPD, ITGAX, SEC14L4, OSTF1, TDRP, CCDC85B, TMEM81, CNNM2, H1-3, UPK3BL1, ACYP2, PIGG,
VSX1, COL14A1, TREX2, ACAD9, LRRC3C, UGGT1, EXOC2, OGDHL, ATP23, CDKL1, RAB32, RDH14, LYPLA1, AOC2, NXPE3, MAPK8IP1, HSPBAP1, MRS2, MPC2, TYW2, HAT1, TMEM86B, AEN, SIAE, INSR,
CFAP221, RIOX1, DENR, VGLL1, AGPS, ZNF48, COQ10A, NLRC3, OSM, GPR18, RMC1, ACAD11, MYLK4, GABPB1, SCO1, THEM6, LOC390937, ZIK1, ORC1, ZBTB25, MBNL1, TRNP1, ADAMTS7, UQCR10, ASB10,
EIF3J, MEGF11, GSTM3, PIGB, KRT73, EPM2A, RNF34, NIPBL, MON1A, TAF6L, MVB12A, HCCS, BCL2L14, KIAA0040, MRPL46, TIMM8A, GPR137, PRMT3, CCDC191, CAT, SP7, ABCA1, KLC1, TAMM41, LSM3,
DMP1, TATDN1, MPHOSPH9, MUC5B, ESRRG, ABCB9, TEX2, ENPEP, SLC29A2, SLC25A25, LRP3, CCDC110, IDH3B, LPCAT2, KCNJ11, HDHD3, NOTUM, GLB1L, GPR183, NUFIP2, BCAS1, FGD1, ZNF449, TSEN54, TMPRSS5,
TLK2, KIFC3, SLC9D1, C8orf58, LRRC27, UFD1, LYPLA2, ACTL7A, YEATS2, PIP4K2A, DUSP29, FITM2, SAMM50, NT5C1A, SLC25A12, CCDC42, MRPS10, DCAF15, ITGA2, ITPRIP, CPEB3, ITGB4, TMEM231, KCNRG, SIN3A,
RTKN2, G0S2, C16orf54, GGPS1, FTH1, FYTTD1, DSC1, GSDMD, EID3, REL, INO80D, SKIC2, RP1, CDS1, FAM228A, ADAM23, LPIN3, AMER1, PDRG1, MRPS2, ETFRF1, DIPK1B, WDR81, GLRA4, LOC101928991,
GPR180, MAGEA11, MYO6, LOXL3, DIS3, FBXO40, RPGRIP1L, SDHD, LIG3, HHATL, TDP2, HECTD1, GPR143, SLC16A1, NT5C3B, IFNB1, KLHL40, ETHE1, CCDC102A, ACTA1, GULP1, CENPL, SGCA, HELQ, TRAPPC8,
DIPK1A, CCDC186, SPDYA, OR3A3, MTERF3, PHF21A, ZFP30, LAMTOR2, TMEM45A, WWP1, URB2, ARHGEF11, DEXI, TSC22D3, LRRC8C, KYAT3, GAL3ST1, FAABTP, CEP152, TTBK2, RPAIN, PHKG2, GTPBP8, LRRFIP1, WDR75,
GEM, DNPEP, IP6K3, TTC39B, SACM1L, SLIRP, SCRN2, IVD, GCDH, KRT222, ZCRB1, FGF18, DDX21, S100A14, OOEP, ING3, EBAG9, SLC7A6, OCEL1, LRRC71, COX6B1, PXYLP1, BDP1, NAP1L4, PSMF1,
KIF2B, MOGS, RNF157, CC2D1B, CNOT11, ZNF519, NINJ1, MSH2, NFATC2, ZFP1, OVCH2, SYMPK, MYRFL, SLC27A2, LDHC, MOB1B, FBXO33, LGALS2, RLIM, VPS41, PAIP2B, ARHGEF18, SLC25A39, TRMT2B, MMP13,
FABP6, CFL2, OSGEPL1, CKAP5, MCF2, VAX2, CENPU, C1QBP, PNPT1, POLR1F, DNAJC15, RAB4B, TFF3, SVIP, DLX4, AKR1E2, PAIP1, CPTP, SMCO2, EIF1B, WDR89, CSRP3, AZGP1, ALS2CL, VEGFB,
NOXRED1, HORMAD1, GNE, ATP6V1H, TNK2, CASP14, PDCD2L, NR2C2AP, BICD2, RHOJ, POLR2J, CCDC68, BPHL, BTNL9, NCF1, MUTYH, BCL2, PHF6, DIAPH1, AARS1, CSNK1D, ALG1, PJVK, FBXO7, TAS2R1,
NR1H2, NDUFB6, COQ10B, NKIRAS1, SLC35B4, PSMC1, KERA, METTL4, RPA2, LGMN, DNMT3A, TASL, CAPRIN2, RPF1, MMEL1, BFSP2, BLVRA, SURF2, N4BP3, AGTR2, SEL1L, LIPE, PPP2R2A, CTSW, MORC2,
C9orf72, FASTKD1, HGSNAT, CCL3L3, DNAJC27, S100A13, RIC3, WDR48, LRRC41, SRXN1, VWA2, RAD1, LGALS3, ZNF146, BRF2, OSTN, FBXL8, IL7, ATP5F1C, BEST1, ZNF398, P2RY2, GPSM1, GADD45GIP1, CPD,
IRAG2, RNASEH1, MAPKBP1, LOC101928220, PHLDA2, ADAMTS17, CCDC174, GIP, ARL4C, DDX49, PGP, ASIC5, ENAH, NDUFA5, SCAMP1, G6PC3, ATXN10, DUSP28, MARF1, TMEM185A, ITGA9, TMEM184C, LIMK2, TRIM60, CERS1,
WDFY2, IARS2, FDXR, ANKRD9, SNX27, VCPIP1, HAUS2, TEDC1, SLC45A4, ALG14, SEC23A, IFFO1, TCF23, RAB3GAP1, BBS2, CEP290, SCRT2, OPA3, PAQR7, USP5, NIPA2, ACBD3, NOL6, SCN4A, ACTB,
PTCD3, TTLL11, BAP1, B3GALT5, CABLES2, SELENOI, GAS6, PSMC2, LARP7, SNX14, SLC2A8, SLC30A9, PSTK, CD151, SMIM1, MRPL51, ACSS2, ATP1B1, NCR1, GRSF1, POFUT2, TMEM14A, CEP43, C1orf159, SLC28A1,
HAAO, WDFY4, KIAA2013, USP20, LRRD1, DNMT3B, C1orf216, C1QTNF12, CFAP107, ERMP1, NEK9, SH2D1A, CDV3, TAS1R1, NDUFA10, RNASEH2C, EHMT2, IL1A, FHDC1, COX17, ORC4, SRP54, GANC, KRT13, ADAM9,
HEXIM2, PROSER1, SLC37A4, MED28, ARL6IP6, MYPOP, NFKBID, CNTN6, PHB1, SLC25A33, MECOM, IQGAP3, STX6, CA1, SOX11, GIMAP1-GIMAP5, PHIP, SVOPL, BRD7, VSIG10, MFAP3L, KLF14, NABP1, GSKIP, GBF1,
PPIG, XAF1, MFAP1, FKBP2, DRG1, IL17A, CXXC4, SYT3, SPR, UNC5A, PITRM1, SLC9A7, CCDC43, MBLAC2, NUAK2, NME1, C19orf81, MRPL18, EXTL2, CYP2R1, FSIP1, COX5A, ACTR1A, GPR157, MYH10,
SLBP, MSX2, TCHP, IL40, PRMT1, PLEKHA8, NDUFA9, NSRP1, ACO2, LATS1, FASTKD2, NUBP1, MAP7D2, DYNLT3, TMEM221, SSUH2, GLIS3, BCKDHB, NDUFS1, GEMIN8, HIBCH, CCDC121, PFKFB3, METAP1, FAM120B,
TRIM38, PTGDR2, SELENBP1, PRR14L, RWDD4, GTPBP10, LYZL6, KCNH2, ABHD6, PLP1, LRPPRC, NCOA7, TIRAP, MORF4L1, ODF1, MMP2, RECQL, PC, TNKS, APMAP, DPCD, NEFL, WDR5B, DAB2, CIDEC,
ELOVL5, TMEM41B, PAQR9, PWWP2B, CSNK1G2, ENPP4, CD70, IPO4, GMPPB, PPM1K, STPG4, VIRMA, SIRT1, UMODL1, ATP5PO, GATA1, PDCD11, KCNG4, PRCP, SUPV3L1, PANK4, NICN1, HAGHL, GLTPD2, ARMC3,
ATP5MF, VEPH1, RECQL4, LRRC49, RASSF6, RIMKLA, ADAMTS14, TYMS, TTC9C, ANKRD34B, DNAH8, RBAK, SLC38A12, SCRT1, TEX26, SMC2, MRPL10, ARHGEF40, FAM227B, EIF2AK1, USP44, RASL12, HVCN1, USP33, NDUFB3,
MICU3, EIF5B, P4HA1, BCAS3, SUN2, YJU2B, CCT3, ZNF592, ZFYVE9, FOXF1, RPL4, CDR2L, YTHDF3, POLH, TP53BP2, HPS3, GPX2, GPAT3, TMEM151B, CLPB, GLRX, ZGRF1, ZBTB6, FBXO44, ANKRD35,
DDX51, SIAH3, NEUROG3, CMPK2, AKAP12, MTM1, NME2, HPN, PYCR2, ATP6V1G3, IGSF10, NPLOC4, CDCP2, BCAP31, POLR3A, CCDC38, C10orf88, DMXL1, MFN2, TCEANC2, VGLL4, CERK, PRMT9, MECR, CKB,
NCS1, RRN3, TIMM23, KHK, TALDO1, NUCB1, RNF181, ACOT13, PGS1, COL4A4, RNF146, TGM1, FTSJ1, MTIF3, KCNA3, PRAM1, IGHMBP2, SELE, PNKD, PLAA, P2RX5, BUD13, CBR1, BLTP3A, CYP7A1,
TFEB, KPNA2, TBC1D31, PLCL1, GATC, CFAP70, TIMM21, DCP2, RABGEF1, PSMC3, CACNG7, UIMC1, THNSL1, TCAIM, IFNGR1, ARB2A, NDUFA3, CUL9, ADPRM, CDHR3, CTDNEP1, SHLD1, GGCT, DQX1, GZMH,
SUPT3H, CLEC4F, SCP2D1

Low expression (582):
STXBP2, MYOD1, BSPRY, CRIP1, CD300E, SEC63, RAD51D, ZNF354A, FOS, RASSF1, DNMT3L, TRPC7, CXCL13, C1QC, RGL3, FAT4, PLAC1, SMTNL2, MFSD2B, KDM6A, ZDHHC23, TRPS1, MARVELD1, AP5M1, GFPT2,
PARD6B, MCM3, OSBPL3, C1QTNF9B, COMMD3-BMI1, FOXD1, CIMAP1A, PTX4, TMEM248, PCDHGA12, KLF4, OR4K2, PSME1, NDST1, PLIN2, KIRREL2, IYD, RFX1, FCER1G, MAS1, GABPB2, VASN, PNLIPRP2, RBP4, OR51D1,
IGSF8, LIF, SLTM, GPR26, TBC1D21, RFX3, CCL2, ULBP1, C19orf25, RTN4RL1, KRT39, UNK, GDF2, TRIB3, IL13RA1, ZC3H6, POF1B, AMELY, GPR146, TMEM144, GPC6, RELN, SUMO2, RETN, RGMA,
AEBP1, UHRF1, FBXL6, PDGFRA, PLEK2, HOOK1, CLDN6, JAM2, FJX1, ZNF778, ARR3, RAD51AP1, NCOR1, PRKAR2B, STON1, FOXF2, EIF5A, GCAT, CAV3, FAH, RFLNB, MFGE8, TTLL3, CYRIA, OR52I2,
SAR1A, CPNE5, GOLGA2, RTL4, CDH11, TMEM95, PGM2, GNPAT, NATD1, ZCCHC9, AGAP2, ARL4A, SLCO2A1, NOS3, MARCKSL1, KLK12, RAMP1, SLC39A1, ARSB, GOLPH3L, CHRM4, RBM39, FCGR1A, ENOX1, CYYR1,
PER1, CRY2, EMC2, F3, CALHM5, ARPP21, LHFPL2, EPOR, ID2, KMO, SMAGP, SNX33, GRIK3, RNF169, ZEB2, IL34, VANGL2, TMEM97, MANSC1, SYT1, VSIR, SBF2, TGFB1I1, MEIS3, CXCL14,
RAG1, EFNA5, PDLIM5, RNFT2, PLK5, IGFBP5, HOXA3, NR3C1, TWIST2, GAS2L3, TOP2A, NECAP2, IL10RB, LIPG, CEMIP, CYP26A1, CYP20A1, GARNL3, MRGPRX4, ACTL9, SPMAP2L, VANGL1, GABRB1, GRIK5, ACKR2,
TMEM168, UCMA, PYGM, PCDHGA10, LHX2, PPFIBP1, KCNG3, B3GALT2, SPNS3, PSD3, ADAM10, FCER2, NUPR1, SSH2, PPM1D, ZNF786, CD79A, SUPT5H, CRTC2, MPO, ACTL7B, FRMPD2, CST11, KDM4B, FCSK,
VPS28, ADCY6, PDE4B, CCND1, COL9A2, HYAL1, FBXL3, TXNDC11, KRT81, FANCC, TSPAN10, ARHGAP17, RORB, GATA2, FBXO8, FBXL19, DAGLA, CCN5, AQR, SH3BP5, PNRC2, TGM4, REG3G, TMEM109, ZNF275,
RNASE13, SSR3, SH3BP2, H2AC15, SNAI2, DCAF7, POU2F1, DHX33, CLMN, RBBP8, ALG3, KRI1, CNOT3, TMEM119, PWWP3B, HNRNPF, RAB5C, PRR14, SLC12A7, UNC13C, ARPC1B, DLGAP1, NR4A1, PDX1, POLR3H,
GRK3, CCN1, CYB5B, COL25A1, CD86, MLF2, CCSAP, FYN, CCL24, C3AR1, TMEM53, CLDN8, ADAMTS9, PIM1, CNFN, RTCB, SUSD5, SLC36A2, MKI67, PNOC, LRATD1, STAB1, MGAT1, MYD88, RNF183,
CRH, VPS11, ARHGEF7, FADS2, LYG1, ASIC2, LHFPL1, TNRC6B, LCN10, ARX, OSGEP, FLRT3, SHH, AP3B1, TMEM91, SNRNP70, DAB1, MPZL2, ARF3, TWF2, DNAL4, ZFPM2, TFAP2D, FBXL16, DEPDC1B,
ADAMTSL1, ASTN1, SOX4, TOR4A, LLGL2, MCFD2, OLFML1, MIMS2, SCN3B, CIMIP6, SCN3A, CDKL5, SERPINB13, HUS1, SPTB, TBC1D16, C9orf43, GPX7, OR2T8, CLYBL, CAPN10, TTC14, MYCBPAP, RBM4B, PDE3B,
JPH4, CRACDL, DAPK2, TXNIP, GLDC, TM9SF1, TSNAX, CADPS2, CPSF7, SLC6A6, ZC3H12B, PTCRA, TBCE, SLC6A7, TMEM179B, CAV1, AUTS2, ACAP3, LPCAT3, PITPNM2, VAX1, ZMYM3, CYP1A1, TCF7L2, ASIC3,
CHST14, FXN, MMD, CYP4F12, ZC3H10, EFNA2, CXCR1, PPP1R16A, SETBP1, SRSF2, SOX2, CCER1, NME3, TMEM245, ARHGEF25, SMTN, MTPN, SYNPO, RNF114, SCN2A, SYT9, CLDN18, AIF1, ZPR1, AMOTL1,
OR2B11, KIF24, ETV5, CLDN4, SLC25A35, UQCRQ, WDHD1, PROC, SLC25A38, RELL1, SHMT1, DNAJB5, VPS13B, TBC1D1, MAOB, IGFBP3, SFPQ, NNAT, CCSER1, KCNB1, TP53RK, SARDH, ZFP36L1, CD37, ANKS4B,
FRAS1, FBLN2, GPRIN1, SLC46A2, SLC66A2, NUP107, KYNU, CXorf66, GLCE, PRR9, ACSM3, P3H3, PCGF1, PEX12, MDK, AMER3, CCNG1, UVSSA, EPCIP, CASZ1, OCLN, SPATA2, MPZL1, CD19, FREY1,
MBD6, PKNOX2, PRRG3, FBP2, CEBPD, ARGLU1, ALOXE3, ASF1B, LCN6, RFX4, FOXG1, RING1, SLC9A5, HMGCS2, OTUB2, LAMA4, SLC47A1, SLC26A11, BMF, THAP1, ZIC2, GPC4, UNC5D, TMEM100, SERGEF,
TMEM89, GATA4, SZRD1, ZBTB2, ATXN1, KITLG, FAAP100, NKTR, RPS2, ACSS1, DXO, LCTL, VPS33A, DDX5, SELENON, SREK1, NT5DC3, LRRC10, MARCHF4, KCNE4, LGR6, GJC1, SMPD4, NPY, LIX1,
RGS8, PAMR1, PARD3, PIP5K1B, CXADR, CLEC4G, DPH6, VAMP2, SLC66A1, TMEM154, EXOC6, ANAPC13, DYRK1B, MMP17, RLBP1, VIL1, KIT, LZTS3, CACNA1E, NCK2, ARID1B, ERO1A, USP24, SLC1A3, ARHGAP30,
CREB5, RAPGEFL1, DENND10, FGD6, MRTFB, MACROH2A1, ZIC5, EGFR, MTARC2, GTF3C4, BNIP2, PCOLCE, COMMD10, PPRC1, TSSK2, SLC16A11, CDK5RAP3, BCL6, TRIQK, NRP1, NELFE, STK32B, HMGCR, IGFBP4, C19orf44,
PEX5, PISD, PCDH18, TRIO, CTNND1, PCDHA9, LMO2, PALM3, AP3M2, AHNAK, DGKG, HSPA12B, KANK3, TOM1, ERGIC1, BCAT2, DISP3, RNPC3, CCN4, CXCR4, UNG, AGBL5, KDM2A, MTMR9, CELSR3,
CNGA4, FCGRT, GRN, NOX4, NXPH3, SH3KBP1, SH3RF3, AMZ1, GNB2, TOB1, ZNF76, MYL1, CRABP2, GLDN, FZD3, CFAP96, CNTN3, NXPH2, CASD1, ZNF641, PLEKHF1, GARIN5B, ADAMTS8, SP2, FOXJ2,
PES1, CNOT10, SELL, HOXA10, TIPE3, DCLRE1A, EFNA1

Gene list: r3 part of magnocellular medial vestibular nucleus
